# tRNA (guanine(27)-N2)-dimethyltransferase activity

Organism: Rattus norvegicus
Source: Gene Ontology annotations
Aspect: molecular function
Evidence codes: IEA electronic annotation; ISO sequence orthology; ISS sequence or structural similarity

Catalysis of the reaction: guanosine(27) in tRNA + 2 S-adenosyl-L-methionine = 2 H+ + N(2)-dimethylguanosine(27) in tRNA + 2 S-adenosyl-L-homocysteine.

Genes annotated directly (1):
- Trmt1l (tRNA methyltransferase 1-like): enables, ISS; IEA; ISO

Identifier: GO:0160248
Parent terms: is a N-methyltransferase activity; is a tRNA (guanine) methyltransferase activity
